GO term: negative regulation of asperthecin biosynthetic process
Species: Aspergillus nidulans FGSC A4
Database: Gene Ontology annotations
Description: Any process that stops, prevents or reduces the frequency, rate or extent of asperthecin biosynthetic process.
Identifier: GO:1900380
Synonyms: down regulation of asperthecin biosynthesis; down regulation of asperthecin biosynthetic process; down regulation of asperthecin formation; down regulation of asperthecin synthesis; down-regulation of asperthecin biosynthesis; down-regulation of asperthecin biosynthetic process
Parent terms: is a negative regulation of small molecule metabolic process; is a negative regulation of secondary metabolite biosynthetic process; is a regulation of asperthecin biosynthetic process
Regulates: negatively regulates asperthecin biosynthetic process
Aspect: biological process
Evidence codes: IMP mutant phenotype

Genes annotated directly (1):
- napA: acts upstream of or within, IMP PMID:23154967
